Organism: Homo sapiens
Source: ChIP-Atlas target genes
Method: ChIP-seq peaks within 1 kb of the transcription start site, averaged over public experiments; at most 1,000 genes are listed

Genes ranked by mean peak score (26):
- RGPD2 (RANBP2 like and GRIP domain containing 2)
- RGPD1 (RANBP2 like and GRIP domain containing 1)
- MTRNR2L8 (MT-RNR2 like 8 (pseudogene))
- MTRNR2L2 (MT-RNR2 like 2 (pseudogene))
- MTRNR2L9 (MT-RNR2 like 9 (pseudogene))
- HBB (hemoglobin subunit beta)
- DYNC2I2 (dynein 2 intermediate chain 2)
- FAM151B (family with sequence similarity 151 member B)
- MTRNR2L10 (MT-RNR2 like 10 (pseudogene))
- SPATC1L (spermatogenesis and centriole associated 1 like)
- WDR74 (WD repeat domain 74)
- CFAP276 (cilia and flagella associated protein 276)
- SURF6 (surfeit 6)
- FRMD5 (FERM domain containing 5)
- AMOTL2 (angiomotin like 2)
- RHOBTB1 (Rho related BTB domain containing 1)
- GOLGA1 (golgin A1)
- ULK4 (unc-51 like kinase 4)
- PSMD3 (proteasome 26S subunit, non-ATPase 3)
- MITF (melanocyte inducing transcription factor)
- DEFB1 (defensin beta 1)
- ADAM10 (ADAM metallopeptidase domain 10)
- ERBB2 (erb-b2 receptor tyrosine kinase 2)
- CD44 (CD44 molecule (IN blood group))
- TBX1 (T-box transcription factor 1)
- EPHA2 (EPH receptor A2)

Factor: PAX2 (paired box 2)
